# Regulation of Microtubule Polymerization (GO:0031113)

Organism: Homo sapiens
Source: Enrichr library GO Biological Process 2026
Set type: genes annotated to a Gene Ontology biological process
Resource: http://www.geneontology.org/

Genes (51):
ABL1 AKAP9 ANKRD53 ARL2 CAMSAP1 CAMSAP2 CAMSAP3 CAV3 CDH5 CDK5R1 CDK5RAP2 CLASP1 CLASP2 CLIP1 CLIP3 DCTN1 DRG1 DYRK1A EML2 FES GBA2 HAUS1 HAUS2 HAUS3 HAUS4
HAUS5 HAUS6 HAUS7 HAUS8 INPP5J KIF21A MAP2 MAPRE1 MAPRE3 MAPT NAV3 NME7 NUMA1 OCLN PPP2CA PRUNE1 PSRC1 RPS3 SKA1 SLAIN1 SLAIN2 SNCA STMN2 TBCD TOGARAM1
TUBB4A
